Organism: Gallus gallus
Source: Gene Ontology annotations
Aspect: molecular function
Evidence codes: IBA biological aspect of ancestor; IEA electronic annotation

Genes annotated directly (2):
- DR1 (down-regulator of transcription 1): enables, IEA
- TBPL1 (TATA-box binding protein like 1): enables, IBA

Further genes annotated to more specific terms (30):
A0A8V0X772, A0A8V0XW40, BRF1, BRF2, CCNH, GTF2E1, GTF2H2, GTF2H3, GTF3C1, GTF3C2, GTF3C3, GTF3C5, GTF3C6, LOC107050177, LOC121111906, PRRX1, RRN3, SNAPC4, TAF1, TAF10, TAF11, TAF1C, TAF2, TAF4, TAF4B,
TAF7, TAF9, TBP, TBPL2, UBTF

GO term: general transcription initiation factor activity
A molecular function required for core promoter activity that mediates the assembly of the RNA polymerase holoenzyme at promoter DNA to form the pre-initiation complex (PIC). General transcription factors (GTFs) bind to and open promoter DNA, initiate RNA synthesis and stimulate the escape of the polymerase from the promoter. Not all subunits of the general transcription factor are necessarily present at all promoters to initiate transcription. GTFs act at each promoter, although the exact subunit composition at individual promoters may vary.
Identifier: GO:0140223
Synonyms: basal transcription factor activity; general transcription factor activity; GTF activity
Parent terms: is a molecular_function
Child terms with annotated genes: RNA polymerase III general transcription initiation factor activity (9); RNA polymerase I general transcription initiation factor activity (3); RNA polymerase II general transcription initiation factor activity (22)
